# Down syndrome

Organism: Drosophila melanogaster
Source: Alliance of Genome Resources disease annotations
Evidence codes: IEA electronic annotation

A chromosomal duplication syndrome that is characterized by flat-looking facial features and weak muscle tone (hypotonia) in infancy and is caused by trisomy of all or a critical portion of chromosome 21 and is associated with intellectual disability.

Associated genes (41):
- Xpd (Xeroderma pigmentosum D): marker via orthology, IEA based on ERCC2 (Hsa)
- hay (haywire): marker via orthology, IEA based on ERCC3 (Hsa)
- Snap25 (Synaptosomal-associated protein 25kDa): implicated via orthology, IEA based on SNAP25 (Hsa)
- Timp (Tissue inhibitor of metalloproteases): marker via orthology, IEA based on TIMP1 (Hsa)
- Hsp60A (Heat shock protein 60A): marker via orthology, IEA based on HSPD1 (Hsa)
- Sec20 (Secretory 20): marker via orthology, IEA based on BNIP1 (Hsa)
- O-fut2 (O-fucosyltransferase 2): implicated via orthology, IEA based on pad-2 (Cel)
- Synj (Synaptojanin): implicated, CEA (P{UAS-sra.HA}unspecified|P{w<+>cos1-5}unspecified|P{UAS-Dap1) PMID:19805187 | implicated via orthology, IEA based on unc-26 (Cel)
- CG7560 (uncharacterized protein): implicated via orthology, IEA based on MTHFR (Hsa)
- pug (pugilist): implicated via orthology, IEA based on MTHFD1 (Hsa) | marker via orthology, IEA based on MTHFD1 (Hsa)
- Arp1 (Actin-related protein 1): marker via orthology, IEA based on ACTR1A (Hsa)
- Snap24 (Synaptosomal-associated protein 24kDa): implicated via orthology, IEA based on SNAP25 (Hsa)
- Plp (Pericentrin-like protein): marker via orthology, IEA based on PCNT (Hsa)
- sra (sarah): implicated via orthology, IEA based on RCAN1 (Hsa), rcan-1 (Cel) | implicated, CEA (P{lacZ}sra<1>) PMID:14668437; CEA (sra<2>) PMID:14668437; CEA (sra<PJ>) PMID:14668437; 2 more
- Hsp60C (Heat shock protein 60C): marker via orthology, IEA based on HSPD1 (Hsa)
- mnb (minibrain): implicated, CEA (P{UAS-mnb.H}unspecified) PMID:30703437 | marker via orthology, IEA based on DYRK1A (Hsa) | implicated via orthology, IEA based on DYRK1A (Hsa), Dyrk1a (Mmu), Dyrk1a (Rno), mbk-1 (Cel)
- achi (achintya): implicated via orthology, IEA based on CUP9 (Sce)
- CtsL3 (Cathepsin L3): marker via orthology, IEA based on CTSS (Hsa)
- Dyrk3 (Dual-specificity tyrosine phosphorylation-regulated kinase 3): implicated via orthology, IEA based on mbk-2 (Cel)
- fabp (fatty acid binding protein): marker via orthology, IEA based on FABP3 (Hsa)
- Fmr1 (Fragile X messenger ribonucleoprotein 1): implicated, CEC (Fmr1<unspecified>) PMID:23666178; CEC (P{UAS-Fmr1.RNAi.U}unspecified) PMID:23666178
- Cbs (Cystathionine beta-synthase): implicated via orthology, IEA based on CYS4 (Sce)
- Dap160 (Dynamin associated protein 160): implicated, CEA (P{UAS-sra.HA}unspecified|P{w<+>cos1-5}unspecified|P{UAS-Dap1) PMID:19805187
- Hsp60B (Heat shock protein 60B): marker via orthology, IEA based on HSPD1 (Hsa)
- Sod1 (Superoxide dismutase 1): implicated via orthology, IEA based on SOD1 (Hsa)
- alphaTub84D (alpha-Tubulin at 84D): marker via orthology, IEA based on TUBA1A (Hsa)
- fra (frazzled): implicated, CEA (P{PZ}Dscam1<05518>|fra<4>) PMID:36454543
- CG15099 (uncharacterized protein): implicated via orthology, IEA based on pad-1 (Cel)
- alphaTub84B (alpha-Tubulin at 84B): marker via orthology, IEA based on TUBA1A (Hsa)
- alphaSnap (alpha Soluble NSF attachment protein): marker via orthology, IEA based on NAPB (Hsa)
- hth (homothorax): implicated via orthology, IEA based on CUP9 (Sce)
- Dscam1 (Down syndrome cell adhesion molecule 1): implicated, CEA (P{PZ}Dscam1<05518>|fra<4>) PMID:36454543; CEA (Dscam1<21>|Dscam1<B17-1>) PMID:21645617; CEA (Dscam1<18>) PMID:21645617; 4 more
- Sod3 (Superoxide dismutase 3): implicated via orthology, IEA based on SOD1 (Hsa)
- Gdi (GDP dissociation inhibitor): marker via orthology, IEA based on GDI2 (Hsa)
- CtsL2 (Cathepsin L2): marker via orthology, IEA based on CTSS (Hsa)
- Gart (GART trifunctional enzyme): marker via orthology, IEA based on GART (Hsa)
- RpLP0 (Ribosomal protein LP0): marker via orthology, IEA based on Rplp0 (Rno)
- B52 (B52): marker via orthology, IEA based on SRSF4 (Hsa)
- Arpc4 (Actin-related protein 2/3 complex, subunit 4): marker via orthology, IEA based on ARPC4 (Hsa)
- Hsp60D (Heat shock protein 60D): marker via orthology, IEA based on HSPD1 (Hsa)
- vis (vismay): implicated via orthology, IEA based on CUP9 (Sce)

Further genes annotated to more specific terms (2):
- GATAd (GATAd)
- srp (serpent)

Identifier: DOID:14250
Synonyms: 47,XX,+21; 47,XY,+21; complete trisomy 21 syndrome; Down's syndrome; Down's syndrome - trisomy 21; Downs syndrome
Parent terms: is a intellectual disability; is a Trisomy; is a Multiple Abnormalities
Child terms with annotated genes: transient myeloproliferative syndrome (2); myeloid leukemia associated with Down Syndrome (2)
